# Rara

Organism: Mus musculus
Source: miEAA, TransmiR Transcription factors precursor

microRNAs (142):
mmu-mir-7051, mmu-mir-30e, mmu-mir-26a-2, mmu-mir-1843a, mmu-mir-7116, mmu-mir-1945, mmu-mir-148b, mmu-mir-1981, mmu-mir-107, mmu-mir-5623, mmu-mir-7007, mmu-mir-677, mmu-mir-8111, mmu-mir-3064, mmu-mir-6921, mmu-mir-3058, mmu-mir-1956, mmu-mir-6962, mmu-mir-546, mmu-mir-7030, mmu-mir-6997, mmu-mir-6978, mmu-mir-7687, mmu-mir-7663, mmu-mir-761,
mmu-mir-9769, mmu-mir-6901, mmu-mir-1947, mmu-mir-6927, mmu-mir-3535, mmu-mir-1b, mmu-mir-6928, mmu-mir-1931, mmu-mir-1968, mmu-mir-1936, mmu-mir-8116, mmu-mir-5123, mmu-mir-3473g, mmu-mir-185, mmu-mir-7035, mmu-mir-7650, mmu-mir-1938, mmu-mir-7011, mmu-mir-5112, mmu-mir-207, mmu-mir-12180, mmu-mir-5133, mmu-mir-6371, mmu-mir-7069, mmu-mir-30c-1,
mmu-mir-7655, mmu-mir-6964, mmu-mir-92b, mmu-mir-6951, mmu-mir-3473e, mmu-mir-12201, mmu-mir-339, mmu-mir-6953, mmu-mir-1970c, mmu-mir-193a, mmu-mir-101c, mmu-mir-5627, mmu-mir-6935, mmu-mir-6988, mmu-mir-320, mmu-mir-3057, mmu-mir-6979, mmu-mir-5618, mmu-mir-7026, mmu-mir-1893, mmu-mir-7055, mmu-mir-7682, mmu-mir-6930, mmu-mir-6945, mmu-mir-5615-1,
mmu-mir-1894, mmu-mir-7090, mmu-mir-7079, mmu-mir-744, mmu-mir-6998, mmu-mir-1843b, mmu-mir-6899, mmu-mir-3069, mmu-mir-7652, mmu-mir-7240, mmu-mir-6905, mmu-mir-3084-2, mmu-mir-1982, mmu-mir-6996, mmu-mir-101b, mmu-mir-7a-1, mmu-mir-1892, mmu-mir-7653, mmu-mir-704, mmu-mir-12197, mmu-mir-7031, mmu-mir-3076, mmu-mir-5620, mmu-mir-5131, mmu-mir-5130,
mmu-mir-331, mmu-mir-12191, mmu-mir-3091, mmu-mir-706, mmu-mir-7041, mmu-mir-12203, mmu-mir-692-3, mmu-mir-7219, mmu-mir-22, mmu-mir-5113, mmu-mir-423, mmu-mir-103-2, mmu-mir-7048, mmu-mir-6920, mmu-mir-6925, mmu-mir-1948, mmu-mir-12192, mmu-mir-3473c, mmu-mir-692-2, mmu-mir-5136, mmu-mir-7088, mmu-mir-3077, mmu-mir-191, mmu-mir-6236, mmu-mir-6910,
mmu-mir-6922, mmu-mir-1929, mmu-mir-6365, mmu-mir-3075, mmu-mir-6959, mmu-mir-491, mmu-mir-3083b, mmu-mir-7019, mmu-mir-5122, mmu-mir-5121, mmu-mir-7043, mmu-mir-484, mmu-mir-425, mmu-mir-7022, mmu-mir-1942, mmu-mir-7661, mmu-mir-8114
